Structure: 2nd branchial membrane ectoderm
Species: Mus musculus
Database: Alliance of Genome Resources curated wild-type expression
Identifier: EMAPA:16398
Parent terms: is a branchial arch ectoderm; part of 2nd branchial membrane
Aspect: anatomical structure

Genes expressed here (2):
- Hes6 (hairy and enhancer of split 6): (TS17, RNA in situ) PMID:11044617
- Osr1 (odd-skipped related transcription factor 1): (TS17, RNA in situ) PMID:10473132
